PD225918
Homo sapiens, Probes & Drugs

Targets (4):
- LMNA (lamin A/C): biochemical pActivity 7.4
- MAPT (microtubule associated protein tau): biochemical pActivity 4.7
- POLB (DNA polymerase beta): biochemical pActivity 4.15
- TP53 (tumor protein p53): biochemical pActivity 4.65
